optic cup outer layer
Mus musculus, Alliance of Genome Resources curated wild-type expression

Identifier: EMAPA:16677
Parent terms: part of optic cup
Aspect: anatomical structure

Genes expressed here (43):
- Lama1 (laminin, alpha 1): (TS17, immunohistochemistry) PMID:17676646
- Glis3 (GLIS family zinc finger 3): (TS17, RNA in situ) PMID:14500813
- Aldh1a3 (aldehyde dehydrogenase family 1, subfamily A3): (TS17, immunohistochemistry) PMID:12808103; (TS15, RNA in situ) PMID:11025231; 1 more
- Palm (paralemmin): (TS17, immunohistochemistry) PMID:15969763
- Gja1 (gap junction protein, alpha 1): (TS17, immunohistochemistry) PMID:19576202; (TS17, immunohistochemistry) PMID:1315676; 1 more
- Slc45a2 (solute carrier family 45, member 2): (TS15, RNA in situ) PMID:12128226; (TS17, RNA in situ) PMID:12128226
- Vax1 (ventral anterior homeobox 1): (TS17, RNA in situ) PMID:10421837
- Dct (dopachrome tautomerase): (TS15, RNA in situ) PMID:12925592; (TS17, RNA in situ) PMID:12925592; 1 more
- Cdkn1c (cyclin dependent kinase inhibitor 1C): (TS17, RNA in situ) PMID:10446277
- Plpp3 (phospholipid phosphatase 3): (TS17, knock-in reporter) PMID:19123136
- Mitf (melanogenesis associated transcription factor): (TS16, RNA in situ) PMID:9647758; (TS16, RNA in situ) PMID:9510032; 2 more
- Dtna (dystrobrevin alpha): (TS17, immunohistochemistry) PMID:15261837
- Sox9 (SRY (sex determining region Y)-box 9): (TS17, immunohistochemistry) PMID:27616714
- Fscn1 (fascin actin-bundling protein 1): (TS17, RNA in situ) PMID:15465486
- Aldh1a1 (aldehyde dehydrogenase family 1, subfamily A1): (TS16, immunohistochemistry) PMID:8393814
- Adgrv1 (adhesion G protein-coupled receptor V1): (TS17, RNA in situ) PMID:11606593
- Lamb1 (laminin B1): (TS16, RNA in situ) PMID:1725162; (TS17, RNA in situ) PMID:1725162
- Crim1 (cysteine rich transmembrane BMP regulator 1): (TS17, RNA in situ) PMID:10842084
- Gas1 (growth arrest specific 1): (TS17, RNA in situ) PMID:11456441
- Gpnmb (glycoprotein (transmembrane) nmb): (TS17, RNA in situ) PMID:12638126; (TS15, RNA in situ) PMID:12638126
- Ephb2 (Eph receptor B2): (TS15, immunohistochemistry) PMID:8134103
- Slc7a8 (solute carrier family 7 (cationic amino acid transporter, y+ system), member 8): (TS17, RNA in situ) PMID:10610726
- Dag1 (dystroglycan 1): (TS17, immunohistochemistry) PMID:17676646
- Necab2 (N-terminal EF-hand calcium binding protein 2): (TS17, RNA in situ) PMID:11641222; (TS17, immunohistochemistry) PMID:11641222
- Cdh2 (cadherin 2): (TS17, RNA in situ) PMID:12126948
- Lrrk2 (leucine-rich repeat kinase 2): (TS17, RNA in situ) PMID:20403420
- Usp9x (ubiquitin specific peptidase 9, X chromosome): (TS17, immunohistochemistry) PMID:10704870
- Plat (plasminogen activator, tissue): (TS17, immunohistochemistry) PMID:15978259
- Wnt2b (wingless-type MMTV integration siteWNT): (TS16, RNA in situ) PMID:9545553
- Lamc1 (laminin, gamma 1): (TS17, RNA in situ) PMID:1725162
- Tenm2 (teneurin transmembrane protein 2): (TS17, RNA in situ) PMID:12915301
- Sox2 (SRY (sex determining region Y)-box 2): (TS17, RNA in situ) PMID:11714669
- Rdh10 (retinol dehydrogenase 10 (all-trans)): (TS17, RNA in situ) PMID:18399539
- Mtus1 (mitochondrial tumor suppressor 1): (TS17, RNA in situ) PMID:24288149; (TS15, immunohistochemistry) PMID:24288149; 1 more
- Sorbs3 (sorbin and SH3 domain containing 3): (TS17, RNA in situ) PMID:11472845
- Pmel (premelanosome protein): (TS17, RNA in situ) PMID:19576202; (TS17, RNA in situ) PMID:14643677
- Stat3 (signal transducer and activator of transcription 3): (TS17, immunohistochemistry) PMID:15366002
- Yap1 (yes-associated protein 1): (TS17, immunohistochemistry) PMID:27616714
- Pax6 (paired box 6): (TS17, RNA in situ) PMID:11641222; (TS17, RNA in situ) PMID:1687460; 5 more
- Rab38 (RAB38, member RAS oncogene family): (TS17, RNA in situ) PMID:11917121
- Afdn (afadin, adherens junction formation factor): (TS17, immunohistochemistry) PMID:10704870
- Mab21l1 (mab-21-like 1): (TS15, RNA in situ) PMID:10349626
- Gtf2ird1 (general transcription factor II I repeat domain-containing 1): (TS17, immunohistochemistry) PMID:12971990; (TS17, knock-in reporter) PMID:17239664
